Organism: Rattus norvegicus
Source: Gene Ontology annotations
Aspect: biological process
Evidence codes: IDA direct assay; IMP mutant phenotype

Genes annotated directly (2):
- Ghsr (growth hormone secretagogue receptor): involved in, IMP PMID:23525979
- Ghrl (ghrelin and obestatin prepropeptide): involved in, IDA PMID:23525979

Further genes annotated to more specific terms (1):
Nmu

GO term: regulation of gastric motility
Any process that modulates the frequency, rate or extent of gastric motility.
Identifier: GO:1905333
Parent terms: is a regulation of digestive system process
Regulates: regulates gastric motility
Child terms with annotated genes: regulation of gastric emptying (1)
